# phosphatidylcholine biosynthetic process

Organism: Drosophila melanogaster
Source: Gene Ontology annotations
Aspect: biological process
Evidence codes: IBA biological aspect of ancestor; IC inferred by curator; IEA electronic annotation; ISS sequence or structural similarity

The chemical reactions and pathways resulting in the formation of phosphatidylcholines, any of a class of glycerophospholipids in which the phosphatidyl group is esterified to the hydroxyl group of choline.

Genes annotated directly (4):
- nes (nessy): involved in, IBA
- Pcyt1 (Phosphocholine cytidylyltransferase 1): involved in, IC PMID:18922025; IEA
- CG2201 (uncharacterized protein): involved in, ISS
- Pcyt2 (Phosphocholine cytidylyltransferase 2): involved in, IEA

Identifier: GO:0006656
Synonyms: phosphatidylcholine anabolism; phosphatidylcholine biosynthesis; phosphatidylcholine formation; phosphatidylcholine synthesis
Parent terms: is a phosphatidylcholine metabolic process; is a glycerophospholipid biosynthetic process
Child terms with annotated genes: CDP-choline pathway (3)
